# FBXO33

Organism: Homo sapiens
Source: Harmonizome dataset Pathway Commons Protein-Protein Interactions
Set type: interacting protein
Association: protein-protein associations from low-throughput or high-throughput protein-protein interaction data
Measurement: association by data aggregation

F-box protein 33. This locus represents an member of the F-box gene family. The encoded protein contains an F-box motif and a domain that might form a structure similar to a leucine-rich repeat found in placental RNAse inhibitor. This locus may be associated with copy number variation of UGT2B17 (GeneID 7367), which has been associated with susceptibility to osteoporosis.[provided by RefSeq, Sep 2010] (NCBI Entrez Gene Database, 254170)

Genes (10):
C1QBP, CUL1, DDX3X, HSP90AB1, HSPA9, IPO5, RBX1, SKP1, UBC, YBX1

Link: http://www.ncbi.nlm.nih.gov/gene/254170
